HDAC11
Homo sapiens, Enrichr library BioPlex 2017

Set type: proteins that physically interact with the named protein or belong to its complex
Resource: http://bioplex.hms.harvard.edu/

Genes (18):
- CCT6A (chaperonin containing TCP1 subunit 6A)
- CLUH (CLUH binding protein of NUMT mRNA)
- CCT3 (chaperonin containing TCP1 subunit 3)
- TFIP11 (tuftelin interacting protein 11)
- CCT2 (chaperonin containing TCP1 subunit 2)
- WDR45 (WD repeat domain 45)
- VPS35L (VPS35 endosomal protein sorting factor like)
- CALCOCO2 (calcium binding and coiled-coil domain 2)
- ATG2B (autophagy related 2B)
- MTMR3 (myotubularin related protein 3)
- SCYL3 (SCY1 like pseudokinase 3)
- RSRC1 (arginine and serine rich coiled-coil 1)
- CCT4 (chaperonin containing TCP1 subunit 4)
- ADD3 (adducin 3)
- OSBPL3 (oxysterol binding protein like 3)
- AMD1 (adenosylmethionine decarboxylase 1)
- PAXBP1 (PAX3 and PAX7 binding protein 1)
- GCFC2 (GC-rich sequence DNA-binding factor 2)
